negative regulation of mitochondrial fission
Gallus gallus, Gene Ontology annotations

Any process that decreases the rate, frequency or extent of mitochondrial fission. Mitochondrial fission is the division of a mitochondrion within a cell to form two or more separate mitochondrial compartments.

Identifier: GO:0090258
Synonyms: negative regulation of mitochondrial division
Parent terms: is a negative regulation of organelle organization; is a negative regulation of developmental process; is a regulation of mitochondrial fission
Regulates: negatively regulates mitochondrial fission
Aspect: biological process
Evidence codes: IEA electronic annotation

Genes annotated directly (1):
- PINK1 (PTEN induced putative kinase 1): involved in, IEA
